Organism: Rattus norvegicus
Source: Rat Genome Database disease ontology annotations
Evidence codes: IEP expression pattern

Genes annotated directly (1):
- Kdr (kinase insert domain receptor): IEP PMID:20058324

Disease: Lathyrism
A paralytic condition of the legs caused by ingestion of lathyrogens, especially BETA-AMINOPROPIONITRILE or beta-N-oxalyl amino-L-alanine, which are found in the seeds of plants of the genus LATHYRUS.
Identifier: DOID:9001795
Synonyms: Neurolathyrism
Parent terms: is a Plant Poisoning
